GO term: negative regulation of uracil import across plasma membrane
Species: Schizosaccharomyces pombe
Database: Gene Ontology annotations
Description: Any process that stops, prevents or reduces the frequency, rate or extent of uracil import across plasma membrane.
Identifier: GO:1905530
Parent terms: is a negative regulation of transmembrane transport; is a regulation of uracil import across plasma membrane
Regulates: negatively regulates uracil import across plasma membrane
Aspect: biological process
Evidence codes: IMP mutant phenotype

Genes annotated directly (1):
- pub1 (HECT-type ubiquitin-protein ligase E3 Pub1): involved in, IMP PMID:26536126
